# Takayasu's arteritis

Organism: Rattus norvegicus
Source: Rat Genome Database disease ontology annotations
Evidence codes: ISO sequence orthology

A vasculitis that involves inflammation of the aorta that carries blood from the heart to the rest of the body.

Genes annotated directly (8):
- Ager (advanced glycosylation end product-specific receptor): ISO PMID:20579752
- Il2 (interleukin 2): disease progression, ISO PMID:2574087 | susceptibility, ISO PMID:17002904
- Mlx (MAX dimerization protein MLX): susceptibility, ISO PMID:23830516; ISO PMID:30354298
- Mmp3 (matrix metallopeptidase 3): treatment, ISO PMID:23100088
- Mmp9 (matrix metallopeptidase 9): disease progression, ISO PMID:23100088
- Nos2 (nitric oxide synthase 2): ISO from CTD PMID:25101153
- RT1-CE16 (RT1 class I, locus CE16): susceptibility, ISO PMID:17428358
- RT1-Db1 (RT1 class II, locus Db1): susceptibility, ISO PMID:17428358

Identifier: DOID:2508
Synonyms: aortic arch arteritis; aortitis syndrome; idiopathic aortitis; pulseless disease; Takayasu's disease; Takayasu arteritis
Parent terms: is a Aortic Arch Syndromes; is a Arteritis; is a vascular skin disease
